Gene list: GOBP_VITAMIN_D_RECEPTOR_SIGNALING_PATHWAY
Species: Mus musculus
Database: MSigDB 2026.2.Mm, GO biological process
Description: vitamin D receptor signaling pathway
Exact source: GO:0070561

Members (14):
- Cyp27b1 (cytochrome P450, family 27, subfamily b, polypeptide 1)
- Gprin3 (GPRIN family member 3)
- Kank2 (KN motif and ankyrin repeat domains 2)
- Med1 (mediator complex subunit 1)
- Mn1 (Mn1 proto-oncogene, transcriptional regulator)
- Ncoa3 (nuclear receptor coactivator 3)
- Pim1 (Pim1, proto-oncogene, serine/threonine kinase)
- Rxra (retinoid X receptor alpha)
- Rxrb (retinoid X receptor beta)
- Snai2 (snail family zinc finger 2)
- Snw1 (SNW domain containing 1)
- Trim24 (tripartite motif-containing 24)
- Ubr5 (ubiquitin protein ligase E3 component n-recognin 5)
- Vdr (vitamin D (1,25-dihydroxyvitamin D3) receptor)
